Organism: Homo sapiens
Source: DisGeNET, curated associations
Class: Disease or Syndrome

Associated genes (15):
- PRSS56 (serine protease 56): score 0.44; CTD; 1 papers
- RASGRF1 (Ras protein specific guanine nucleotide releasing factor 1): score 0.43; CTD; 1 papers
- COL2A1 (collagen type II alpha 1 chain): score 0.42; CTD; 1 papers
- SCO2 (synthesis of cytochrome C oxidase 2): score 0.42; ORPHANET; 1 papers
- LAMA2 (laminin subunit alpha 2): score 0.41; CTD; 1 papers
- RDH5 (retinol dehydrogenase 5): score 0.41; CTD; 1 papers
- COL9A1 (collagen type IX alpha 1 chain): score 0.40; CTD; 1 papers
- GRIA4 (glutamate ionotropic receptor AMPA type subunit 4): score 0.40; CTD; 1 papers
- KCNQ5 (potassium voltage-gated channel subfamily Q member 5): score 0.40; CTD; 1 papers
- GJD2 (gap junction protein delta 2): score 0.34; CTD; 1 papers
- BMP2 (bone morphogenetic protein 2): score 0.32; CTD; 1 papers
- LRPAP1 (LDL receptor related protein associated protein 1): score 0.31; ORPHANET; 1 papers
- P3H2 (prolyl 3-hydroxylase 2): score 0.31; ORPHANET; 1 papers
- SIX6 (SIX homeobox 6): score 0.30; CTD; 1 papers
- IRX5 (iroquois homeobox 5): score 0.30; CTD; 1 papers

Disease: Myopia
UMLS: C0027092
